# Heart-L2-Neuronal

Organism: Homo sapiens
Source: Enrichr library Azimuth 2023
Set type: marker genes of a cell type
Resource: https://azimuth.hubmapconsortium.org/

Genes (9):
KIRREL3 CHL1 XKR4 CADM2 NRXN3 CDH19 NCAM2 SORCS1 ADGRB3
